sulfate transmembrane transport
Macaca mulatta, Gene Ontology annotations

The directed movement of sulfate across a membrane.

Identifier: GO:1902358
Synonyms: sulphate transport
Parent terms: is a inorganic anion transport; is a transmembrane transport; is a sulfur compound transport
Aspect: biological process
Evidence codes: IBA biological aspect of ancestor; IEA electronic annotation

Genes annotated directly (3):
- SLC26A7 (solute carrier family 26 member 7): involved in, IEA; IBA
- SLC26A3 (solute carrier family 26 member 3): involved in, IEA; IBA
- RACGAP1 (Rac GTPase activating protein 1): involved in, IEA

Genes annotated directly: involved in, IBA; IEA (7):
SLC26A1, SLC26A11, SLC26A2, SLC26A4, SLC26A5, SLC26A6, SLC26A8

Genes annotated directly: involved in, IBA (4):
- SLC13A1 (solute carrier family 13 member 1)
- SLC25A10 (solute carrier family 25 member 10)
- SLC26A10 (solute carrier family 26 member 10)
- SLC26A9 (solute carrier family 26 member 9)
